Pathway: BIOCARTA_MYOSIN_PATHWAY
Species: Rattus norvegicus
Database: MSigDB C2, Enrichment Map gene sets
Note: members projected from human orthologs

Genes (10):
Arhgap5, Arhgef1, Gna12, Gna13, Gnaq, Pkn1, Plcb1, Ppp1r12b, Prkca, Prkcb
